# invasive ductal carcinoma

Organism: Homo sapiens
Source: Alliance of Genome Resources disease annotations
Evidence codes: IAGP association of genotype and phenotype; IDA direct assay; IEA electronic annotation; IEP expression pattern

A breast ductal carcinoma that is characterized by infiltration into the fibrous or fatty tissue of the breast outside of the duct where it originated.

Associated genes (53):
- KISS1 (KiSS-1 metastasis suppressor): marker, IEP PMID:15592684
- UBR5 (ubiquitin protein ligase E3 component n-recognin 5): implicated, IAGP PMID:14871824
- NTRK3 (neurotrophic receptor tyrosine kinase 3): marker, IEP PMID:20802235
- AGER (advanced glycosylation end-product specific receptor): marker, IEP PMID:22366088
- EZH2 (enhancer of zeste 2 polycomb repressive complex 2 subunit): marker, IEP PMID:14532106
- IL18 (interleukin 18): marker, IEP PMID:21263407
- INHA (inhibin subunit alpha): marker, IEP PMID:15583806
- FOXC1 (forkhead box C1): marker, IEP PMID:21424368
- CCND3 (cyclin D3): marker, IEP PMID:11329139
- HOXB7 (homeobox B7): marker, IEP PMID:17018609
- CD44 (CD44 molecule (IN blood group)): marker, IEP PMID:17059779
- CLU (clusterin): marker, IEP PMID:10934144
- SOCS3 (suppressor of cytokine signaling 3): marker, IEP PMID:12888825
- KIT (KIT proto-oncogene, receptor tyrosine kinase): marker, IEP PMID:16721362
- ARPC2 (actin related protein 2/3 complex subunit 2): marker, IEP PMID:21136934
- NCOA4 (nuclear receptor coactivator 4): marker, IEP PMID:11561770
- MIER3 (MIER family member 3): marker, IEP PMID:22993404
- CSNK1E (casein kinase 1 epsilon): implicated, IAGP PMID:14871824
- AKT1 (AKT serine/threonine kinase 1): implicated, IAGP PMID:18392055
- RAD50 (RAD50 double strand break repair protein): marker, IEP PMID:14511253
- WIF1 (Wnt inhibitory factor 1): marker, IEP PMID:14517837
- DLG1 (discs large MAGUK scaffold protein 1): implicated, IAGP PMID:14871824
- ADGRB1 (adhesion G protein-coupled receptor B1): marker, IEP PMID:25376607
- BRMS1 (BRMS1 transcriptional repressor and anoikis regulator): marker, IEP PMID:15592684
- CDKN2A (cyclin dependent kinase inhibitor 2A): implicated, IDA PMID:17383681
- ANXA2 (annexin A2): marker, IEP PMID:19171478
- CCL5 (C-C motif chemokine ligand 5): marker, IEP PMID:18790652
- MAP2K4 (mitogen-activated protein kinase kinase 4): marker, IEP PMID:15592684
- AR (androgen receptor): marker, IEP PMID:16075292
- XRCC1 (X-ray repair cross complementing 1): implicated, IAGP PMID:18752184
- HIF1A (hypoxia inducible factor 1 subunit alpha): marker, IEP PMID:16080559
- CRKL (CRK like proto-oncogene, adaptor protein): marker, IEP PMID:23686806
- AREG (amphiregulin): marker, IEP PMID:11523048
- FGD1 (FYVE, RhoGEF and PH domain containing 1): marker, IEP PMID:19141649
- AURKA (aurora kinase A): marker, IEP PMID:14693746
- PRKCI (protein kinase C iota): marker, IEP PMID:18538170
- MET (MET proto-oncogene, receptor tyrosine kinase): marker, IEP PMID:10590366
- ADAM28 (ADAM metallopeptidase domain 28): implicated, IDA PMID:19549921
- JUP (junction plakoglobin): marker, IEP PMID:16610682
- EBAG9 (estrogen receptor binding site associated antigen 9): marker, IEP PMID:11742495
- HSD17B1 (hydroxysteroid 17-beta dehydrogenase 1): marker, IEP PMID:10682658
- IL13 (interleukin 13): marker, IEP PMID:22135852
- RUNX3 (RUNX family transcription factor 3): implicated, IAGP PMID:18256927
- VEGFC (vascular endothelial growth factor C): marker, IEP PMID:19885590
- SOCS2 (suppressor of cytokine signaling 2): marker, IEP PMID:12888825
- MMP13 (matrix metallopeptidase 13): marker, IEP PMID:11585740
- NEFL (neurofilament light chain): implicated, IAGP PMID:8814452
- FHIT (fragile histidine triad diadenosine triphosphatase): implicated, IAGP PMID:12231533
- ABCB1 (ATP binding cassette subfamily B member 1): implicated, IDA PMID:19879256
- ANXA1 (annexin A1): marker, IEP PMID:19171478; IEP PMID:18776816
- SOCS1 (suppressor of cytokine signaling 1): marker, IEP PMID:12888825
- PCNA (proliferating cell nuclear antigen): marker, IEP PMID:8102204
- TMBIM6 (transmembrane BAX inhibitor motif containing 6): marker via orthology, IEA based on Tmbim6 (Rno)

Shown not to apply (1):
- CAV1 (caveolin 1): not implicated, IAGP PMID:21909981

Identifier: DOID:3008
Synonyms: ductal adenocarcinoma; infiltrating ductal carcinoma of breast; infiltrating duct carcinoma; infiltrating duct carcinoma of breast; infiltrating duct carcinomas; invasive breast ductal carcinoma
Parent terms: is a breast ductal carcinoma
